Organism: Homo sapiens
Source: Harmonizome dataset GeneRIF Biological Term Annotations
Set type: biological term
Association: gene-biological term associations from literature-supported statements describing functions of genes
Measurement: association by literature curation

Genes (18):
- EDNRA (endothelin receptor type A)
- SPAM1 (sperm adhesion molecule 1)
- TRPM8 (transient receptor potential cation channel subfamily M member 8)
- TGFB1 (transforming growth factor beta 1)
- PTGS2 (prostaglandin-endoperoxide synthase 2)
- OPRM1 (opioid receptor mu 1)
- CFTR (CF transmembrane conductance regulator)
- CYP4F8 (cytochrome P450 family 4 subfamily F member 8)
- SLC6A2 (solute carrier family 6 member 2)
- CD52 (CD52 molecule)
- OPRK1 (opioid receptor kappa 1)
- SEMG2 (semenogelin 2)
- PDE5A (phosphodiesterase 5A)
- FOLR1 (folate receptor alpha)
- PTGES (prostaglandin E synthase)
- CRISP3 (cysteine rich secretory protein 3)
- OPRD1 (opioid receptor delta 1)
- DMBT1 (deleted in malignant brain tumors 1)

Gene list: vas
